Organism: Rattus norvegicus
Source: Rat Genome Database disease ontology annotations
Evidence codes: ISO sequence orthology

Genes annotated directly (1):
- Fancm (FA complementation group M): ISO from ClinVar PMID:25741868

Disease: oropharyngeal squamous cell carcinoma
An oropharynx cancer that derives from squamous epithelial cells.
Identifier: DOID:0070664
Synonyms: epidermoid carcinoma of the oropharynx; OPSCC
Parent terms: is a squamous cell carcinoma; is a oropharynx cancer
